Organism: Mus musculus
Source: TFLink, small- and large-scale evidence (part 1 of 4)

Targets (13151):
H1f6 Batf2 Brca2 Khdrbs1 Dnajc4 Esyt2 Dmrtc2 Cnr1 Prune1 Pex11a Wasf1 Cdc37l1 Prdx6 Gng11 Ankrd46 Zfp532 Gabpb1 Gem Txnip Pi4kb Myl9 Cyb5r2 Lcorl Rcbtb1 Cdk6
Glyat Isg15 Hspb6 Stag3 Glis1 Rnf25 Rasl10a Kpna6 Tcf19 Ttk Gtsf1 Rom1 Syna Scfd2 Uba6 Pcp4 Shroom4 Ranbp1 Nde1 Slc45a3 Gm16181 Oas1b Pqbp1 Pdcl3 Cntnap1
Mettl14 Fign Sec23b Naxd Nprl3 Zswim8 Ppid Tor1b Zfp653 Tex26 Cdhr5 Fbxo47 Frmd4b Zfp995 Ccdc167 Rgs9bp Commd4 St6gal1 Dnajc22 Eif4b Taf15 H2ac20 Slc25a13 Nme6 Kdelr2
Ambra1 Man1a Kcnab3 Col3a1 Syce1 Ttc39a Tubgcp4 Gabre Adam10 Dcun1d2 Naf1 Serhl Lim2 Tmub2 Macir Kifc3 Ifrd2 Dxo Dpy30 Prkaa2 Fyn Pigh Chac2 Golga1 Mapk7
Mtf1 Adam9 Usp25 Ankrd60 Zfp266 Plcb2 Dhtkd1 Slc9b1 Ehbp1 Acsf3 Apip Rbmxl2 Cdc25a Zfp273 Slc26a2 Wdr41 Sertad1 Eef1akmt3 Zfp763 Cdkn1b Dctn3 Misfa Zfp454 Ncoa5 Rpl18a
Rfc3 Mboat1 Hunk Cox5b Afp Epas1 Bloc1s4 Tmem116 Gbp7 Dusp9 Ltbp4 Cep290 Rspo2 Ccdc71 Srsf7 Ift70a1 Slc22a5 Dnd1 Wdr77 Inhbe Slc25a51 Gatad1 Fnta Slc6a3 Entpd5
Nek4 Cps1 Il22ra1 Fut9 Rab22a Thnsl2 Ep400 Mrpl58 Rida Il1a Tmem126a Homez Nagpa Mturn Camk2n2 Ndrg4 Wdr37 Atxn10 Aimp1 Kctd2 Itga2 Gnpat Katnbl1 Mettl25 Rab38
Cracdl Kcnj10 Washc3 E2f7 Frmd6 Dmrta1 Gpn2 Pdzd11 Gdi1 Cfap52 Dusp16 Cdkn3 Epb41l4b Ptprn Cops4 Atp7a Uqcrq Stum Lefty2 Ces3a Slc25a28 Nmnat3 S1pr1 Mastl Amfr
Pcmtd2 Eef1g Mmgt1 Retreg3 Zdhhc6 Cfap65 Nek2 9530068E07Rik Lrrc27 Fancd2 Cdc7 Bhlhe41 Ca3 Slc39a10 Acaa1b Hoxa7 Primpol Cyb5rl Cflar Dgat2 Prkci Pip4k2c Cxcr4 Tmppe Il1rn
Lamtor5 Rpl18 Rigi Atg4d Zfp672 Ppm1m Pole Dach2 Nars1 Gsdme Pogk Hipk1 Fam185a Akr1c13 Raver2 Gramd2b Rps3a1 Srpk2 Timmdc1 Myo1h Ces2h Phyhipl Ppp1r35 Laptm4a Mgp
Foxm1 Slc35a2 Fam13a Mzf1 Podxl Ddhd2 Nanos1 Mtbp Eml3 Dapp1 Ccm2 Oasl2 Tcof1 Syap1 Anapc13 4930524J08Rik Pigg Abhd18 Ppara Timp3 Emid1 Yme1l1 Lin52 Dhdh Isoc1
Mars2 Ccdc15 Prl6a1 Srl Rassf7 Mcat Dsg2 Fam90a1b Id3 Kat5 Cnppd1 Zfp936 Mrgprf Cfap126 Gm4861 Rhpn2 Ap3m1 Ccpg1 Spdye4b Cldn3 Setmar Strbp P2rx7 Hbp1 Pus7l
Zfp110 Chfr Pla2g2c Xxylt1 Mzt1 Idh3a Slc8a2 Racgap1 Tmco1 Sfxn5 Knop1 Adora2a Irf2bpl Tmem231 Ccdc160 Gm10300 Etv1 Ahnak2 Utp6 Dnah6 Katnal1 Cntn2 Ccng1 Gmeb2 D630036H23Rik
Rnf150 Sri Klhl26 2310022A10Rik Mybpc2 Cops5 Naa60 Gm3604 Dysf Ephb3 Bax Hsd17b2 Pfdn6 Ppp1r14a Dock11 Rps21 Arhgap29 Lrrc1 Pfkfb4 Zfp341 Fundc1 Atf2 Syngr4 Rnaseh2b Gspt1
Tmem59l Ccdc163 Agtrap Ptpra Aimp2 Tia1 Secisbp2 Plppr2 S100a6 Tsc22d1 Gm10190 Simc1 Dpy19l1 Mims1 Cadm1 Zfp977 Mtif2 Plekhg2 Ppp1r26 Nucks1 Elavl3 Metap1d Daglb Fmo5 Ehmt1
Etfb Slc50a1 Tubb2a Zfp944 Tsc22d4 Prr7 Map4k5 Ppp1r12a Stab2 Snx1 Slc46a3 Msh4 Smim29 Mapda Rad50 Scx Pus10 Txndc17 H2aj Rangrf Bcl7a Scg3 Plekhh1 Baiap2l1 Hnrnpu
Asb6 Fis1 Hip1 Dynlt1 Atp6v0a2 Acvr2b Trir Polr2c H2ac18 Snx21 Pacsin1 Synpo2 Nfe2l1 Vgll4 Coq5 Xylt2 Tmem88 Epha2 Zbtb39 Sema6d Ass1 Sympk Ahcyl2 Smoc1 Clec12a
Otx1 Lratd1 Aig1 Apbb2 Anxa5 Dzip3 Pptc7 Tlk2 Psma3 Fam76b Tor3a Vps29 Ptpn6 Etv5 Nsmce2 Unc119b Gm13283 Fbxo42 Abcb9 Atp2a3 St14 Gask1a Zc3hav1l Nrarp Uqcc2
Pex12 Ube2ql1 Ltbp1 Ero1a Mcc Arhgef11 Casz1 Edil3 Thyn1 Nap1l1 Akap9 Kcnh6 Kpna2 Arhgef16 Hexim1 Kif6 Ints12 Tmem60 Zfp62 Iqank1 A4galt Ern1 Cd276 Evi5l Psme3
Decr2 Cdc42bpa Kcnk2 Tom1 Pla2g2e Mob1a E2f6 Apoe Coq2 Mrc1 B3galnt1 Cideb Mks1 Noc3l Samd13 Cldn19 Robo2 Vav3 Pomt2 Acad8 Ahcyl1 Rpl29 CN725425 Helb Zfp90
Cmtr2 Arhgap26 Cacna1a Pcsk7 Ddx21 Vopp1 Rabepk Ccdc148 Supv3l1 Kyat3 Hormad2 Rbfa Slc75a1 Mapre3 Pprc1 Slc25a10 Pate2 Smc1a Dnajc30 Ears2 Shb Ppil3 Rusf1 Stxbp5 Elovl3
Bicc1 Rmi2 Dmac1 Irf5 H2ax Yeats2 Ephx2 Erlec1 Srebf2 Fbxl6 Mapk1ip1 Bcl3 Adora1 Accs C2cd2l Med24 Cab39l Cdh10 Eif4g1 Miip Apoa5 Zswim5 Sh3yl1 Tmem69 Rhov
Gm14137 Ttyh2 Smarcad1 Ppig Hnrnpul2 Tfr2 Abi3bp Ddx6 Ormdl1 Lemd3 Yif1a B230217C12Rik Trav12-2 Igsf5 Ciao2b Zmynd19 Crbn Golt1a Fn3krp Dyrk1b Tle6 Tmem170b Tmem218 Colgalt1 Asxl3
Trp53i13 Mis18bp1 Brd9 Slc24a3 Kank4 Blzf1 Aqp9 Trps1 Ski Phf10 Ubfd1 Atad1 Lingo1 Maf1 Pik3ca Cavin4 Cfap100 Slx4ip Chdh Gpr45 S100a1 Syt12 Ryr1 Emc9 5730522E02Rik
Bcorl1 Pclo Thbs3 Sumf2 Gbx2 Slco2b1 Atp8b3 Dcp2 Bbs10 Msrb2 Lix1l Polr2i Lmbrd1 Ankrd29 Serpini1 Cbll1 Slc7a7 Zfyve27 Mthfd1l Dtnb Cgnl1 Mlh1 Gnptg Pwwp2b Slc33a1
Drc5 Nadsyn1 Chpf Npnt Plppr3 Bcl11b Taf7 Nmb Dennd4b Hps5 Depdc5 Cox18 Pdgfb Dhx33 Steap1 Kitl Lemd1 Togaram1 Ano8 Pnkp Arpc1b Noa1 Cxxc4 Wfdc2 Arl5c
Cyp51 Baalc Rin1 Araf Pomgnt1 Zfyve19 Reep4 Rab15 Nrros Rpap3 Pmf1 Pwwp3b Dipk1a Ddb2 Ccno P2ry6 Tbc1d15 Raly Ppp1r3f Ube2e2 Atp11c Asrgl1 Slc25a3 H2az2 Tbrg1
Khnyn Clip1 Rnf122 Zfp526 Pcdhga3 Zeb1 Zdhhc24 Icam1 Rad18 Prc1 Mtnr1a Cdh2 Pitpna Surf6 Cpn2 Cklf Ulk1 Maml2 Spr Tmem132c Psmd13 Rpl38 Mtcl1 Adss1 Lgr4
Nsun6 Cenpf Drc2 Rassf10 Lgals1 Uevld Golph3l Rad54l Fmn2 Mgat4b Acat1 Ddah1 Btbd18 Rtn4 Oxct2b Mprip Gjb4 Gbp4 Tmem108 Kdm3b Cltc R3hcc1 Atl1 Oplah Dcaf10
Icam5 Klf16 Prps2 Caprin2 Spata6l P3h2 Polr2e Scarb1 Dgkq Gas6 Cdc16 Stx1a Rnf207 E4f1 Mbl2 Fdx2 Ch25h Tmem160 Bend6 Atp5f1d Ccdc14 Chtf8 Pla2g6 Cited2 Chst14
Ndor1 Recql Fam162a Wdr1 Ccdc93 Rfx2 Tmem42 Ubc Mmp17 Dlx1 Lpar1 Zfp229 Slc22a15 Acaa2 Sdc3 Rab12 Lzts3 C2 Kpna1 Dcaf12 Nom1 Lap3 Rpl27a H2ac25 Armcx4
Acp1 Aasdh Fam120a Epcam Uggt1 Rchy1 Fbxl15 Tspan17 Rab36 Atp5pf Cers2 Abat Nsmf Nrsn1 Reep5 Chtf18 Zfp120 Padi3 Hrh1 Maneal Myo1e Iqce Atp2c1 Pcdh9 Apoo
Eri3 Rapgefl1 Haus2 Bmyc St3gal4 Hexb Rgs19 Vps4a Socs4 Tor2a Itsn2 Rprd1b Gpd1 Yipf6 Rpl8 Trafd1 Sigirr Glrb Fgfrl1 Mtrf1 Nexn Arrb2 Rimklb Tmem259 Ldlrad4
Pttg1ip Hif1an Trpc1 Gigyf2 Tex10 Rps27l Slc7a8 Il11 Cdk9 Serp1 Nipal3 Rsph3a Wdr90 Klhl8 Pym1 Gfap Maml1 Tuba1a Zfp160 Sh3glb1 Lmna Alox5 Prkar1a Nfkbil1 Angel1
Gm10961 Ap1s1 Pds5b Ube2o Hpca Btd Kbtbd4 Rps4x Aga Septin2 Ubxn11 Fam219b Trip11 Kidins220 Rpl14 Mrps28 Slc25a14 Fbn1 Calr3 Herc3 Sh3bgrl Oaf Hspb8 Itga11 Dtna
Acss3 Rhbdf2 Lsm5 Meiosin Hsdl2 F2r Mideas Rnf170 4921504E06Rik Tmem248 Cbr3 Smc3 Oma1 Nap1l3 Taldo1 Wdr73 Fth1 Nedd9 Slc25a42 Prrg3 Plxnb1 Rnf39 Def6 Mrpl43 Tmed5
Selenok Snrnp40 Meak7 Irf3 Smad7 Gpr176 Pklr Tmem175 Gm14418 Mpp7 Zfp706 Rbm14 Smim10l2a Cops3 Shmt2 Rhod Ddx47 Znhit3 Zfp628 Golga3 Trim28 Pcca Ubtd1 Hint1 Zfp791
Ccdc3 Tmem97 Gulp1 Zfp217 Slc25a45 Hmcn1 Gm20458 C8g Atf5 Sugp2 Tm4sf1 Palld Ugp2 Pcbp2 Marcksl1 Extl3 Nek5 Pbdc1 Phlda2 Magi3 Sptb Nbea Abi1 Sox8 Trappc4
Jmy Mrpl16 Pask St6galnac4 Zfp759 Ly6a Nudt9 Afg2a Vps13d Iqcb1 Kiaa0100 Slc2a9 Mgst3 Rps13 Treh Oaz2 Csrp2 Fbxw17 Fbxo25 Abitram Rabep1 Serpina1d Mrps26 Nap1l2 Zfp282
Emp1 Cdc42se2 Rtn1 Lig3 Synj1 Gnptab Stkld1 Hsd17b13 Tagap1 Ggt6 Aspm Gm28778 Slc25a44 Timm8a1 Ppfibp2 Rps6ka5 Svip Tepsin Tent4b Nudt4 Nedd4l Fam228b Tep1 C2cd3 Gpbp1l1
Gcat Col12a1 Rnf4 Adm Prpf8 Rnh1 Adi1 Frk Szrd1 Adam8 Pdpn Lrrc40 Ppp6c Zcrb1 Rab34 Slc38a7 Prkd2 Nek11 Bend7 Atf7 Gpalpp1 Ugdh Pnldc1 Fhip2a Tdrd5
Arf4 Sergef Parl Lekr1 Gas2l1 Ccnb1 Nptxr Cilp2 Rps14 Gpr27 Brix1 Zfp960 Mgat5b Kif16b Zcchc8 Twsg1 Stradb Tagln2 Tbc1d4 Mnd1 Psenen Ash2l Map7d1 Isy1 Tbc1d14
Tbc1d7 Suz12 Stx4a Ccdc12 Rnaseh1 Rpl10l Tubg1 Drosha Ptpn4 4930523C07Rik Tmem198b Tprg1l Cemip Acot12 Ralbp1 Lrrc28 Akip1 Gmps Pyurf Gltp Prss42 Plekhf2 Nr6a1 Pank4 Uqcrfs1
Rnf130 Cyb5r3 Meig1 Yod1 Rab35 Foxj1 Smc4 Timm10b Rnf227 Etaa1 Trappc8 Tcam1 Mindy4 Habp4 Bola3 Mrpl37 Prkcd Sbk1 Mamld1 Trit1 Ccdc63 Enpep Eif3m Dcaf12l1 Gbe1
Malsu1 Arhgef26 Cdc42ep4 Klhl12 Rap2a Tmx2 Pcx Mtfr1 Rp2 B3gnt2 Zdhhc2 Eno1 Gnpda2 Cyp3a25 Nolc1 Tbccd1 Med29 Prss32 Usp20 Gm28043 Klhl35 Pam16 Arhgef28 Fhod1 Rusc1
Ang Cdh1 Wdr13 Calr Sars2 Ndufa10 Ankrd28 Sort1 Mtpn Nt5e Pafah2 Adam17 Lrch2 C1qtnf5 Bgn Mllt1 Parp12 Bcdin3d Cyb561a3 Vsir Adamts10 Lect2 Cstf2t Zfp941 Ciao2a
Kbtbd6 Itprip Ppm1a Syvn1 Smg7 Tulp4 Efcab12 Kirrel2 Lrwd1 Slc48a1 Pef1 Tmem101 Actr2 Man2a2 Paip2 Zfp1003 Mettl18 Iqch Zkscan14 Idh3b Cdk2ap2 Dennd4c Wrnip1 Rtl5 Tbl3
Hspa1b Stx7 Spry1 Cenpu Gatd3a Cyp2f2 Crb3 D8Ertd738e Rassf5 Lipt2 Ppp4r1 Tyw5 Sv2a Fam20a Ccdc116 Ppp1r12c Tceanc2 Ufl1 Liph Rab11fip4 Robo1 Gm10941 Ces3b Ssu72 Ptrh2
6820408C15Rik Gk Emc1 Ca8 Bcl2l1 Crip2 Nfx1 Ppp1r9b Bcl2l12 Znrf3 Rarg Acy3 Fxn Styxl1 Snrpn Hnrnpa3 Gm10964 4833439L19Rik Slc49a4 P4ha3 Akap12 Gm20696 Cyb5b Sdhc Ndufv1
Nags Zcchc10 Fetub Map4k4 Dennd2a Tmem143 Hnrnph3 Nubpl Armc2 Lrp1 Nemp2 Nmnat1 Mylip Pla2g10 Catsperd Kcmf1 Cyp27a1 C6 Itpripl2 Ferry3 B4galt5 Prnp Spopl Alg1 Rae1
Gmfg Grin1 Spry2 Tbc1d10c Taok2 Gpd1l Dlx6 Prdm10 Clic1 Cops7a Runx1t1 Mars1 Septin9 Cep44 Sema3c Gldc Eid2b Fcor Bcl2l2 Smarcd1 Mettl13 Prrg1 Ca13 Haao N4bp2l2
Cngb1 Coq10b Dclk3 Ctcf Grm2 Hmgn2 Col23a1 Tax1bp3 Abcb7 Ttll7 Ccdc181 Pign Med8 Plpp2 Gnmt Zdhhc12 Ints1 Urb2 Cnbd2 Apod Zfp322a Fkbp4 Fkbp8 Elof1 Gtpbp6
Galnt18 Map3k14 Cfl1 Mtss2 Cars2 Slain2 Lrp3 Usp35 Pfkfb2 Nudcd1 Etl4 Pdgfc Ice1 Cdc123 Nop9 Dennd10 Per2 Lrig1 Fzd2 Rabgef1 Gpatch3 Phkb Rad9b Tmem176a Bod1l
Nsf Atp5pb Ppp4r4 Tspan3 Arap1 Cbx7 Agpat4 Nup37 Arid4b Mgat4a Ppan Cox7b Rfng Pdzrn3 Frs3 Fam193a Clic5 Zfp637 Mvp Dnajc21 Cmip Strip2 Cpsf3 Arnt2 Tspan6
Bpifb5 Mier2 Rasl12 Kank3 Ecpas Slc52a3 Pipox Zbtb44 Cox11 Grk5 Rad51ap1 Zfp41 Gm14401 Ddb1 Unc5b Samd4 Cybrd1 Ikzf5 Apbb1ip Fam114a1 Usp18 Rassf4 Cped1 Lrfn3 Fkbp11
Marchf3 Zfp704 Calm3 Pou3f3 Angel2 Zscan25 Phf7 Topbp1 Akr1b1 Bcl9l Ddit3 Rnf139 Rfc1 Mcm7 Pcgf1 Gpn1 Plekha3 Foxp4 Cdk20 Kdm2b Eif4ebp1 Nsfl1c Ube2b Sema4b Slc16a9
Stab1 Ptbp2 Lrrc56 Nip7 Cep152 Mapk4 Nup58 Zfp974 Timeless Mtnd6 Ptchd4 Tcp11l1 Anp32a Uprt Mllt11 Gdpd4 Mrpl30 Ttbk2 Rbm44 Pgap2 Umad1 Csdc2 Adck5 Pdzd8 Gpr108
Mapt Armc5 Gclc Pip4p1 Plk5 Lrrc59 Dyrk3 Rap1gap Elp5 Gmip Fank1 Tbc1d8 Gpkow Bmp1 Pck2 Atrx Nipsnap2 Mettl28 Wwc1 Borcs5 Erbb3 Zc3h12a Wwp1 Dus4l Polr3a
Ccnc Cdk5rap1 Morn5 Psmc2 H2-D1 Pigl Mrfap1 Nat10 Scrn3 Acbd5 Sh3gl3 Wbp1l Rp9 Bhmt2 Tspan7 Ptprj Wscd2 Snx30 Dnah1 Slc25a38 Cc2d1b Ankrd6 Nat8l Slc9d1 Gm19684
Mettl22 Mbip Actn4 Scand1 Dab2 Mafk Cbx1 Sco2 Pon1 Mrps35 Pdf Arid4a Ywhaz Kdm8 Kcnj15 Desi2 Dnpep Sema4d Rpusd4 H2bc14 Flii Fam50a Faap100 Opn1sw Ptcd3
Ippk Tmc3 Cd52 Dusp15 1500011B03Rik H1f5 Klc1 Kif26b Ogg1 Gm5089 Prps1l3 Fzd6 Cenpp Aamp Isca2 Plekho2 Gys2 Mrpl20 Pik3cd Tubg2 Ccdc13 Adora2b Mtg1 Sprtn Lipa
Prickle2 Fastkd2 Chordc1 Vangl1 Msrb3 Rtf2 Prr13 Hinfp Cdkn2d Nhsl2 Mpp3 Slc7a6 Rps2 Acin1 Trim54 Kctd13 Ccdc30 Cept1 Rnf8 Mettl23 Noxo1 Ank1 Atp2b2 Rps11 Rita1
Slc35a4 Kmt2d Lrrcc1 2610008E11Rik Tjap1 Mthfd1 Tcp11l2 Mill2 Phf20l1 Ptprg Otulinl Kdm7a Pter Trmt2a Spag8 Usf3 Pitx2 Bcr Zscan12 Dppa5a Vps41 Thbd A930002H24Rik Cyb5r1 Hace1
Mat2a Tmem79 Cldn5 Slc9a7 Pik3r1 Pjvk Fam171a2 Tbc1d17 Ticam2 Atp12a Hoxd12 Bphl Ssc5d Fgl2 Prrg2 Kat6b Ddx19b Art5 Atg9a Rrn3 Pusl1 Eif2s1 Galns Igsf23 Ndel1
Gli2 Tmem62 Arhgap44 Tmem120a Gon4l Rab39b Tspan14 Kat2a Zfp937 Slc29a3 Prps1 Baiap2 Zbtb9 D3Ertd751e Cstf2 Gyg1 Lrsam1 Cdk7 Clstn3 Pigr Ubr5 Nckap5l Zfr2 Fxr2 Ada
Mmp9 Fto Nudcd3 Smg9 Nfxl1 Atp10a Acd Trp53i11 Pdss2 Gm11627 Slc35f6 Ifih1 Qpctl Il17rd Pnrc2 Tfdp1 Keap1 Rplp2 Nr4a2 Psmg1 Txndc5 Sh3bp5l Triap1 Abi2 Gpt2
Hhex Dnajc28 Tgtp1 Hsf4 Pofut2 Gsc Grtp1 Cherp Dzank1 Kat7 Dsel Arsk Lin7c Alg10 Cd47 Mlxip Med9 Prkd3 Abcc3 Dnajc19 Adk Ebpl Ugt8a Clec2h Atp2b1
Fundc2 Otud5 Idnk Rpl22l1 Mfap3l Sltm Abi3 Rad23b Psma7 Klhl15 Nuak1 Slc15a1 Slc6a21 Cnnm3 Cerkl Prr23a3 Cep162 Ehmt2 Ino80d Zfp54 Srsf9 Fstl3 Rbak Iqsec1 Btbd6
Agbl2 Spc25 Irx3 Serinc2 Slc29a1 Sirt1 Aspa Dlc1 Gja4 Zfp827 Hspb1 Lingo3 Man1c1 Proser3 Cpd Pisd Lrg1 Palm3 Cacnb3 Pdk1 Psmg3 Trp53rkb Eif3b Zfp7 Fam53b
A930033H14Rik Tmtc1 Ddx56 Dlx3 Dpcd Ccdc66 Pycr3 Nckap5 Macroh2a2 Pitpnm1 Pias2 Exoc8 Ak6 Tmt1b Golgb1 Ush1c Ccdc68 Zfp989 Cadps2 Ptgr2 Ccdc127 Acer2 Scarb2 Nhs Fen1
Rpp25 Cyyr1 Spmip8 Ptp4a3 Rfx5 Supt3 Zfp777 A730071L15Rik Ggact Barhl2 Ndufa12 Tube1 H2-K1 Foxd2 Nyap1 Anln Tfip11 Memo1 Ptprz1 Egr1 Nfix Zc3h15 Dek Polr3e Fam81a
Fkbp14 Abcf1 Znhit6 Rft1 Ifit3 Psmd3 Larp6 Actn2 Inpp5f Abca17 Napepld Plp2 Cfap46 Crtc3 Cpt1c Pimreg Sema6b Tmem221 Wdr33 Lage3 Tmem47 Zfp872 Aplp2 Camta2 Arfgap2
Wdr75 Ntaq1 Rnf13 Clip2 Itga2b Rapgef2 Gm26920 Ints8 Cyp2u1 Mkrn2 Btrc Zfyve26 Zfp768 Plxna1 Hspa8 Serinc4 Zfp641 Stau2 Ralgps1 Smim3 Hspa14 Lmnb1 Glt28d2 Zfp958 Tlcd1
Ccdc89 Gm3739 Cited1 Hopx Zmym3 Zfp24 Sart3 Mboat2 Fut8 Gemin8 Pigx Atp6v1a Sorbs3 Slc25a22 Per3 Ttc33 Ankrd44 Rcan2 Dynlt4 Fstl1 Osbpl11 Camkv Atp23 Crb2 Hacd2
Pfkm Pgm2 Ibtk Ncapg Ddo Cpsf1 9130230L23Rik Nid2 Map2k4 Rad51c Esrp2 Vps9d1 Srcap Fhl4 Slc35b4 Il20ra Plekhb2 Mpv17l2 Pex26 Etfbkmt Nthl1 A730061H03Rik Cebpz Acer3 Siah2
Stmn2 Txnrd2 Itih1 Sbds Marchf8 Dmac2l Cdca2 Pacsin3 Cc2d1a Zbtb1 Retsat Ccdc174 Dipk2a Cacna1g Cip2a Cox7a2 Acsl3 Tuba1b Mrpl14 Stard7 Casp12 Clpp Spata33 Kif2a Baz1b
Rpl17 Ppp6r1 Trmt10a Zxdc Tfpt Eci1 Mad2l1bp Tbc1d19 Tsen54 Egf Mindy2 Izumo4 Ppp1r15b Ak2 Farp2 Fbxl3 B3gnt5 Hc Flywch2 Pllp Mphosph6 Gypa Egr2 Mtfr1l Adcy7
Ctbp2 Fem1a Gab1 Tyms Dlat Ammecr1 Gins1 Sfrp5 Fgf16 Eda Exd2 Slc12a2 Ctsc Dcp1b Afg1l Drd2 Fam216a Wipf1 Lrmda Vangl2 Dcaf8 Atoh7 Gpatch4 D5Ertd579e Calcoco1
Tead2 Lonrf2 Gstcd Efnb3 Utp14a Nkap Rbbp6 Fcsk Zfp619 U2af1l4 Klf2 Snrpc Tmem165 Anp32b Sh3pxd2a Prmt7 Hap1 Zfp661 Nell1 Slc39a4 Naa11 Spmip7 Gabarapl1 Cutal Mob2
Mcm6 Phax Lamb3 Wasf2 Sox12 Adamts7 Iffo1 Marchf11 Atg4c Mindy1 Mlycd Rabggta Fn3k Pmaip1 Tshr Stard5 Tbc1d32 Fry Ier5 Pdcd6ip Ssh3 Unc13a Psat1 Tmem53 Snx33
Sun2 Arfgap1 Mul1 Polg Csrnp2 Fhl3 Srrd Gdf3 Tcerg1l Timp1 Crim1 Chd5 Ddx10 Tppp Cldn12 Eps15 Eif3a Ptk7 Trpm8 Terf2ip Emp3 Setd3 Eif2a Smim12 Mbnl1
Msmo1 Ncoa7 Hspa2 Flad1 Vegfd Ly6g6c Cacna1c Dip2b Dtwd1 Ska3 Mix23 Rtp4 Apeh Ncf1 Glra1 Gars1 Cep63 Slc1a1 Ccl7 Tmbim1 Spag4 Bmpr2 Srbd1 Mroh6 Tmem35b
Necap1 Ythdf3 Mrps2 Marchf7 Hnf4a Tmtc3 Angptl4 Klf13 Helz2 Fbxo22 Dennd1b Cdk19 Atp8b5 Ddit4 Cnot2 Eif4h Mettl17 Proz Ankrd40 Lman1 Ndst3 Siah1a Zpbp2 Mta1 Tmem91
Ndufb4 Uchl5 Trim37 Armc3 Trim9 Zdhhc23 Pcdh10 Cbfa2t2 Itgb8 Gm973 Dhx15 Ung Zfr Tent5d Acp5 Alkbh4 Gstt3 Osbpl3 Ppp2r3a Syne4 Tapbp Gpa33 Artn Lcmt2 Mef2d
Zfp646 Cadm4 Ropn1l Nrbp1 Tmem214 Zc3h6 Ikbkb Selenow Lars2 Vash1 Stk25 Asxl2 Gid8 Tmem268 Ilf3 Isg20l2 Exo1 Ppm1e Bckdha Prox1 Jtb Nup93 Pml Brip1 Txndc16
Hgfac Dact1 Il18rap Fbxo41 Igf2bp1 Cd164 Zfp39 Ing3 Itih3 Cdiptos Arhgap33 Bri3 Chrnb1 Stimate Lrrc75b Trpm4 Fam91a1 Zfp949 Derl1 Dock7 Hcfc1 Abtb3 Tnfrsf14 Tm2d1 Cplane1
Ccne1 Trmt6 Onecut2 Polh Nbr1 Srrm3 Krtap1-5 Hsd11b2 Lrrc15 Ddah2 Magel2 Mrpl40 Bpnt1 Hexd Hspbap1 Ttc21b Fbxl5 Fam222a Vps16 Abhd13 Airim Cyb5d1 Casp3 Oaz1 Adgra2
Wars2 Trim13 Amz2 Cfap77 Cldn7 Plpbp Zfp493 Gnl3l Uvssa Bivm Cacng6 Ftcd Stk24 Smu1 Rdh16f2 Cpap Zfp579 Mapre2 Gba2 Zfp146 Krt20 Kif11 Olig2 Scara5 Tada2b
Eif4a3 Atxn7l2 Morc2b Bcl10 Sucla2 Pwwp2a Eif4g2 Cfap20dc Pcdhga8 Ggta1 Rfesd C4bp Dock3 Zfp612 Tmem222 Tnfrsf18 Stip1 Shc2 Stk17b Gpx3 Mageb3 Rfc2 A830005F24Rik Cxxc1 Thumpd3
Saraf Slc6a8 Tomm20 Ogfod1 Aco1 Lnpk Amer1 Pgp Sox18 Hebp1 Ankrd33b Kif22 Mettl24 Eml4 Tmub1 Glg1 Tcfl5 Gm20509 Kif19a Gm9955 Cog4 Lrrn1 Pctp Rps20 Rac2
Kif23 Sh3rf3 Kalrn Nnt Srsf12 Alkbh7 Zfp142 Cpa4 Rhno1 Ska1 Igsf11 Zkscan3 Ost4 Tut1 4921508M14Rik Apba1 Kmt5b Ddx3x Cnksr1 Gm11042 Dleu7 Rabep2 Klhdc8b Lin37 Nus1
Arhgap42 Pdzd2 Etnk2 F5 Nars2 Ces1d Rnpc3 Tmem98 Prr14l Stt3a Entpd6 Nmrk1 Kif1c Medag Kctd20 Exoc3 Glt8d2 Mmd Nppc Katnal2 Pfn2 Dhfr Camk2b Tcte2 Edn1
Kcnj2 Nudt22 Ccser1 Poldip2 Klf4 Cyth2 Zfp316 Rapgef1 Gabbr1 Pde9a Bmp8b Kiz Hnrnph1 Klhl34 Dpp8 Etfrf1 Tes Gpr85 Castor2 Pcid2 Zfc3h1 Dgkz 2310033P09Rik Fkrp Mef2b
Rps6ka6 Tmem234 Ebf1 Rasd2 Gtpbp8 Tmem119 Ankle2 Golga2 Mapk14 Asb16 Hint2 AW554918 Copb2 Fabp4 Nfat5 Ogdh Cacul1 Mapk9 Fbxo31 Prss23 Nrp2 Evl Bcan Gtf2h5 Mid1ip1
Cyp2j6 Apol6 Fgd6 Lysmd4 Tmc7 Dclre1b Pkp3 Rpn2 Stk31 Cyp26a1 Il17ra Usp42 Vps33b Tro Xpa Psmd4 Cep170b Brd7 Zbed3 Arhgap25 Tpcn1 Med16 Eeig1 Rab11fip2 Zfp459
Mycbp2 Ankmy1 Exoc5 Tgfbr2 Agap1 Inpp5e Mamstr Fam110a Gnaq Ereg Rbbp4 Osgepl1 BC051142 Plk3 Zc3hav1 Pigk Slc7a5 Tpt1 Eif1b Ing1 Ppp2r3c Fnip2 Agt Pygo2 Glmp
Hexim2 Mpzl2 Fam50b Tmed10 Tnk2 Ccdc180 Tha1 Gnb1l Smarcd3 Sap30l Ndufa6 Smad3 Il1r1 Dr1 Ube2j1 Zmat3 Plekha8 Txnl4a Obsl1 Ppp2r5d Mbd3 Sp1 Fpgt Mrps23 Mapk15
Riok1 Ascl2 Pinlyp Rem2 Sypl1 Slc25a30 Tox4 Kdm4a Spcs2 Gsta3 Zfp329 Arb2a Alg8 Vcam1 Fut10 Frg1 Rab5a Lamc1 Psmd7 Ndc80 Slc7a4 Hcn3 Pwwp3a Zfp606 Ift38
Fbxo28 Abcb4 1700056E22Rik Ppp1r3c Whamm Zfp874a Tgfbr1 Dctd Heatr5a Nfrkb Ndrg3 Ttf2 Cdc42bpb Srp9 Neu2 Rpl5 Adcy3 Rab27a Tbk1 Tshz2 Ankrd50 Cwf19l2 Clcn7 Gga1 Socs2
Ccar2 Morn4 Dis3l Map9 Dcbld1 Gps1 Ncoa2 Wdr7 Zscan21 Dync1li2 Rab6b Lrrc36 Ppil4 Sgsm2 Tpst1 Smim17 Agap2 Shank3 Ext2 Zfp691 Adprm Eif2ak2 Spink2 Abca1 Tnfrsf1b
Hmga2 Accsl Lrrc3c Sgcb Sowahb H2-Q4 Sntb2 Rictor Tomm22 Bcam Atp5f1c Selenot Got1 Gpat2 Tmem184a Rhpn1 Pgm2l1 Pgf Zfp398 Gh Pex19 Pemt Kctd10 Tex15 Naa10
Zfand3 Eva1b Etv3 Itgb5 Tmed6 Arpp19 Galnt13 Trib3 Fgf11 Stat5b Cdkn2c Ttc39b Reps2 Commd7 Uty Zfp281 Esrra Fam171a1 Hpse Cfap300 Wnt10b Ybx1 Tab3 8030474K03Rik Fastk
Hspbp1 Tmem147 1700064H15Rik Ifrd1 Ldhal6b Pex16 Hoxa5 Wdr26 Aptx Tet2 Kansl1 Asb3 Alkbh3 Adam15 Apc Mbtps2 Nsun2 Nup35 Col4a5 R3hdm4 Afdn Sarnp Shisa5 Zfp808 Pura
Serf2 Luzp1 Ice2 Aqp5 Tenm4 Aspscr1 2610021A01Rik Hs2st1 Ccp110 Pepd Ift46 Kptn Xtbd1 Zfp933 Them7 Ints5 Nup42 Slc9a6 Pnp Zfp750 Tmem117 Gstm3 Osmr Cnih4 Tm2d2
Wbp2 Rsrc1 Atp13a3 Chek1 Atp8a1 Uck1 Gnai3 Mrpl36 Dsp Maf Hebp2 Dusp3 Rhd Gramd4 Elavl1 Zc3h11a Asb1 Usp48 Helz Slc25a34 Safb Klhdc4 Dnajc15 Gm28042 Myl4
Smarcb1 Notch1 Cask Lama2 Zfp623 Clspn Ctsw Ppp1r9a Homer3 Ewsr1 Tcf7l2 Nqo1 Zdhhc13 Pigo Prpf40b Mrps27 Nes Arl5a Abca4 Naa12 Gbf1 Fndc7 Actr3b Gmnn Srebf1
Dcun1d4 Tut4 Rhebl1 Zbtb21 Plec Tanc2 Rnmt Ppfia1 Ppp1r1a Axin2 Thumpd2 Il6ra Spns1 Man2c1 Lrtm2 Zfp57 Riox1 Ctso Pcbp1 Mtfmt Dnlz Nop58 Zyx Bltp3a Dhcr7
Nlk Igtp Acad11 Tfcp2 Clptm1l Cdc40 Utp23 Slu7 Serpinf2 Kctd17 Canx Cstf3 Map2k5 Zfp300 Zfp954 Prxl2c Inca1 Auts2 Haus1 Gm28047 Jakmip1 Batf3 Coq6 Sil1 Tnrc6b
Tmem82 Ano1 Usb1 Atp6v0b Arfgef1 Bahcc1 Pomp Ccdc126 Zfp28 Apoc2 1810024B03Rik B3galt4 Rims4 Elmod3 Arhgef17 Zfp868 Msl1 Wdcp Faf2 Triqk Qars1 Nme3 Gm527 Shcbp1l Ptger1
Uck2 Lonp1 Ap1ar Zranb3 Flot1 Abhd14b Prrx2 Sec63 Fam72a Six1 Rab2b Ankrd26 Gm49342 Mrps12 Slc38a10 Adra2b Nav2 Ttc38 Nmbr Cst3 Carns1 Macf1 Eif4e2 Pmm1 Mrtfb
Klhl20 Stox2 Rpl21 Pole4 Vegfc Hycc2 Flywch1 Prdm14 Tmem14a Ppp1ca Unc50 Slc7a11 Rtn2 Clec16a Gsap Zfp384 Otub2 Tacc1 Ca5b Niban2 Rbm6 Vmp1 Cers5 Slco4c1 Tex9
Dlk1 Csnk1a1 Srgap1 Ptpre Lypd6 Ssr2 Aim2 Lrp4 Luc7l2 Sod1 Btf3l4 Ggt7 Kbtbd3 Snupn Cog8 Tspo Rabac1 Nploc4 Syce2 Rassf8 Ap2b1 Myh14 Ywhaq Epha3 B4galnt2
Taf1 Serpina10 Echdc3 Gkap1 Mafb Dnaja1 Golt1b Zfp467 Hmgn3 Mpzl1 Gar1 Cyth3 Phf13 Slc41a2 Zfp715 Cfap61 Ddx18 Hmgcll1 Tapt1 Grep1 P3h4 Agpat2 Zfp275 Pclaf Smoc2
Ptp4a2 Rhobtb3 Dpm2 Terb1 Ankra2 Prmt3 Dmap1 Kif13a Stx5a Atf7ip2 Slc12a7 Rab33a Atrip Dnaja2 Nckap1 Bdh2 Brms1 Coq8b Tinagl1 Zfp3 Cda Syt13 Ccdc85b Pts Tango2
Cul5 Xpot Pnpla6 Hnrnpk Ccdc88a Mycl Ankrd13d Naca Hexa Elp1 Mex3b Hipk2 Agpat1 Litaf Sms Mfsd2b Lats1 Ribc2 Rbms2 Atp13a1 Mamdc4 Chchd2l2 Psme3ip1 Setd1a Pip5k1b
Slc5a11 Rab24 Col27a1 Gmcl1 Ogfr Arl14ep Pierce2 Cisd1 Mthfs Hprt1 Ccdc134 Rrp8 Dgcr6 Atm Tuba4a Pde3b Cracr2a Aldh1a2 Spata24 Metrn Polr1has Traf2 Abhd11 Shf Ankfy1
Ppm1n Pus3 Tmem243 Ubxn7 Dnajb14 Tmem186 Ptgfr Cinp Derpc Mkks Chp1 Sema4c Pax5 Lpar4 Zfp280c Ints6l Tmem267 Ddx59 Gm14325 Arpc3 B630019K06Rik Ppp1r3b Smap2 Tm9sf4 Zfp65
Tmem68 Hs6st1 Hoxd13 Fam219a Chpf2 Prkcg Lzic Atp6v0a1 Tmem238 Srsf4 Acvr2a Plekhj1 Ikbkg Aff4 Slc25a43 Mrpl10 Dpysl5 Mapk8 Tfpi Ip6k2 Mpv17l Laptm4b Gstt1 Cplane2 Rab11a
Ap5s1 Dnm3 Add3 Pcgf2 Spop Pitpnc1 Cnrip1 Olfml2b Cap2 Tmc6 Or10aa1 Tcf3 Rnft1 Il6st Tmem87b Cfap410 Letm2 Mrrf Mob3b Ephx1 Qrsl1 Pgpep1l Hibadh Gpcpd1 Jmjd7
Grwd1 Gdpd5 Uba5 Neurl1a Plin4 Lmbr1l Gm2237 E030030I06Rik Napb Decr1 Nemp1 Skic2 Cpn1 Sfr1 Mup3 Tsen34 Minpp1 Dnaaf3 Rrs1 Dcdc2a Gm10645 Syce3 Frmd8 Hcfc1r1 Mbnl2
Sh2b1 Zbtb45 Zfp617 Lrrc46 Sord Alg12 Pxn Srsf5 Foxo1 Casp8 Syp Slc24a5 Adamtsl2 Gm29609 Psrc1 Slc39a7 Mmgt2 Fscn1 Clpx Lrp11 Armcx2 Herc4 Matr3 Ss18l2 Cog2
Cisd3 Rtca Psmd12 Hacd1 Lsm6 E2f5 Polk Cspp1 Sfrp1 Rad54l2 Coa4 Utp3 Bdp1 Iars2 Phlda3 Chst11 Ptov1 Uqcrc1 Mtmr12 Ethe1 Mif4gd Zfyve9 Tm7sf2 Samhd1 Dlg5
Cap1 Fdps Tcf12 Peak1 Anpep Gnai1 Acly Trpv2 Ptgr3 Clasp1 Slco2a1 Pou2f1 Sh2d5 Itpk1 Gemin4 Apon Morc2a Cox17 Cd63 Stard3nl Adat2 Atg14 Dnai3 Ctla2b Pstpip1
Thap7 Ccdc6 Tusc1 Taf1a C2cd4c Mns1 Ccnh Manba Mthfr Snx7 Sec31a Eif4e Timm17b Crybg2 Tbc1d31 Rbm15b Mxd4 Gng10 Pkia Itgb4 Jade3 Mapkapk5 Pcnx3 Dhx58 Nabp1
Fam163b Csrnp3 Epha4 Amn1 Arl6ip1 Pmp22 Aloxe3 Wdsub1 Snu13 Rbm41 Ero1b Svop Gm28308 AU041133 Prmt9 Ptbp1 Dennd6a Amer3 Rbbp5 Pip4k2b Gstm4 Syn3 Mecr Gm14305 Tuba8
Cecr2 Snrnp35 Ldhd Eny2 Pogz Rbm7 Pgk1 Syt8 Ywhah Amph Lrrn4cl Jmjd4 Crabp1 Atf1 Pgap6 Szt2 Cnot11 Ogn Nav1 Itih5 Cfap184 Usp34 Bbof1 Sned1 Scamp3
Fam178b Tspoap1 Eif3h Dph3 Zdhhc5 Adamtsl5 Sucnr1 Sf3b6 Magt1 Rln1 Coro1c Ap4s1 Phka1 Tmem270 S100a2 Eef1d Eprs1 Prob1 Cyp3a13 Noc2l Mllt6 Ccdc125 Polr2a Ypel3 Ccdc50
Enkd1 Nr1h3 Limch1 Dlg1 Dnm1l Zc3h8 Snrpa Hsf2bp Tbc1d8b Phf19 Mbtps1 Nr4a3 Cntd1 Hfe Stk32c Ubald2 Mogs Mknk1 U2surp H2bc3 Efna1 Kcnt1 Vgf Tmem151b Nbl1
Zfp36l1 Edc4 Phb1 Dio1 Ccnt2 Foxf1 Tob2 Dlg3 Gcdh Bmp8a Zw10 Rrp1 Rilpl2 Gtf2i Zbtb2 Micall2 Rtl6 Has3 H2-M3 Npc2 Amigo3 Nagk Uap1l1 Gtf3c5 Shisa2
Nop10 Wwc2 Pgam1 Tpp2 Actl6b Mapkapk3 As3mt Mex3d Btg1 Hgh1 Klhdc9 Aass Hydin Rab1b Pabpc4l Irgm2 Smtn Txnl4b Poglut1 Mcm2 Psmd10 Fiz1 Ppp1r3e Chd4 Plxnd1
Kmt2e Nup85 Rxra Zfp639 Caml Sult2b1 Ccbe1 Abcd4 Gfod1 Gsto2 Trappc6a Csnk1e Magee2 Eif2s3y Ahnak Trmt5 Tnfrsf11a Tmem9b Eea1 Mterf3 Cyct Homer2 AA474408 Emc10 Ap5b1

Transcription factor: Nelfa (negative elongation factor complex member A, Whsc2)
